# PIP(18:0/18:3(6Z,9Z,12Z))

Organism: Homo sapiens
Source: Harmonizome dataset HMDB Metabolites of Enzymes
Set type: metabolite
Association: protein-metabolite associations by manual literature curation
Measurement: association by literature curation

Genes (80):
- PIK3CD (phosphatidylinositol-4,5-bisphosphate 3-kinase catalytic subunit delta)
- PLCD1 (phospholipase C delta 1)
- PLSCR3 (phospholipid scramblase 3)
- ATP10D (ATPase phospholipid transporting 10D (putative))
- ATP10B (ATPase phospholipid transporting 10B (putative))
- PTDSS2 (phosphatidylserine synthase 2)
- PLCG1 (phospholipase C gamma 1)
- PIGL (phosphatidylinositol glycan anchor biosynthesis class L)
- PITPNB (phosphatidylinositol transfer protein beta)
- PLCD3 (phospholipase C delta 3)
- ATP10A (ATPase phospholipid transporting 10A (putative))
- PLCB4 (phospholipase C beta 4)
- PIP4P2 (phosphatidylinositol-4,5-bisphosphate 4-phosphatase 2)
- ATP8A2 (ATPase phospholipid transporting 8A2)
- PIGY (phosphatidylinositol glycan anchor biosynthesis class Y)
- PLCH1 (phospholipase C eta 1)
- INPPL1 (inositol polyphosphate phosphatase like 1)
- INPP5D (inositol polyphosphate-5-phosphatase D)
- PIGC (phosphatidylinositol glycan anchor biosynthesis class C)
- PLCXD1 (phosphatidylinositol specific phospholipase C X domain containing 1)
- PIGS (phosphatidylinositol glycan anchor biosynthesis class S)
- PIGM (phosphatidylinositol glycan anchor biosynthesis class M)
- ATP9A (ATPase phospholipid transporting 9A)
- PIGW (phosphatidylinositol glycan anchor biosynthesis class W)
- PLSCR2 (phospholipid scramblase 2)
- PIGU (phosphatidylinositol glycan anchor biosynthesis class U)
- PITPNM1 (phosphatidylinositol transfer protein membrane associated 1)
- PIGG (phosphatidylinositol glycan anchor biosynthesis class G (EMM blood group))
- ATP8B2 (ATPase phospholipid transporting 8B2)
- PIGH (phosphatidylinositol glycan anchor biosynthesis class H)
- ATP11A (ATPase phospholipid transporting 11A)
- PIK3CA (phosphatidylinositol-4,5-bisphosphate 3-kinase catalytic subunit alpha)
- PLSCR1 (phospholipid scramblase 1)
- PITPNM3 (PITPNM family member 3)
- PIGN (phosphatidylinositol glycan anchor biosynthesis class N)
- ATP8A1 (ATPase phospholipid transporting 8A1)
- PIGQ (phosphatidylinositol glycan anchor biosynthesis class Q)
- PITPNC1 (phosphatidylinositol transfer protein cytoplasmic 1)
- PTEN (phosphatase and tensin homolog)
- PLCD4 (phospholipase C delta 4)
- PREX1 (phosphatidylinositol-3,4,5-trisphosphate dependent Rac exchange factor 1)
- PLCZ1 (phospholipase C zeta 1)
- PTDSS1 (phosphatidylserine synthase 1)
- PIP4P1 (phosphatidylinositol-4,5-bisphosphate 4-phosphatase 1)
- PLCXD3 (phosphatidylinositol specific phospholipase C X domain containing 3)
- PIGX (phosphatidylinositol glycan anchor biosynthesis class X)
- PLCE1 (phospholipase C epsilon 1)
- PIK3C3 (phosphatidylinositol 3-kinase catalytic subunit type 3)
- CAVIN2 (caveolae associated protein 2)
- PIK3CB (phosphatidylinositol-4,5-bisphosphate 3-kinase catalytic subunit beta)
- PLSCR4 (phospholipid scramblase 4)
- PITPNM2 (phosphatidylinositol transfer protein membrane associated 2)
- PLEKHA8 (pleckstrin homology domain containing A8)
- PIGT (phosphatidylinositol glycan anchor biosynthesis class T)
- PIGF (phosphatidylinositol glycan anchor biosynthesis class F)
- PLCXD2 (phosphatidylinositol specific phospholipase C X domain containing 2)
- PISD (phosphatidylserine decarboxylase)
- PLSCR5 (phospholipid scramblase family member 5)
- PLCH2 (phospholipase C eta 2)
- PIGZ (phosphatidylinositol glycan anchor biosynthesis class Z (Gwada blood group))
- ACAP1 (ArfGAP with coiled-coil, ankyrin repeat and PH domains 1)
- PLCB3 (phospholipase C beta 3)
- ATP8B1 (ATPase phospholipid transporting 8B1)
- ATP11C (ATPase phospholipid transporting 11C (ATP11C blood group))
- PLCG2 (phospholipase C gamma 2)
- ATP8B4 (ATPase phospholipid transporting 8B4 (putative))
- PIGO (phosphatidylinositol glycan anchor biosynthesis class O)
- PIGB (phosphatidylinositol glycan anchor biosynthesis class B)
- ATP8B3 (ATPase phospholipid transporting 8B3)
- PIGA (phosphatidylinositol glycan anchor biosynthesis class A)
- PLTP (phospholipid transfer protein)
- ASAP1 (ArfGAP with SH3 domain, ankyrin repeat and PH domain 1)
- PLA1A (phospholipase A1 member A)
- PLCB1 (phospholipase C beta 1)
- PITPNA (phosphatidylinositol transfer protein alpha)
- TPTE2 (transmembrane phosphoinositide 3-phosphatase and tensin homolog 2)
- PIK3CG (phosphatidylinositol-4,5-bisphosphate 3-kinase catalytic subunit gamma)
- ATP11B (ATPase phospholipid transporting 11B (putative))
- PIGV (phosphatidylinositol glycan anchor biosynthesis class V)
- PLCB2 (phospholipase C beta 2)

Link: http://www.hmdb.ca/metabolites/HMDB09952
